Organism: Macaca mulatta
Source: Gene Ontology annotations
Aspect: biological process
Evidence codes: IBA biological aspect of ancestor; IEA electronic annotation

Genes annotated directly (3):
- F7GGJ1: involved in, IBA
- SYNE2 (spectrin repeat containing nuclear envelope protein 2): involved in, IBA
- PRM2 (protamine 2): involved in, IBA

Genes annotated directly: involved in, IEA (13):
- BIN1 (bridging integrator 1)
- CHMP2A (charged multivesicular body protein 2A)
- CHMP2B (charged multivesicular body protein 2B)
- CHMP4B (charged multivesicular body protein 4B)
- CHMP4C (charged multivesicular body protein 4C)
- CHMP5 (charged multivesicular body protein 5)
- CHMP6 (charged multivesicular body protein 6)
- CHMP7 (charged multivesicular body protein 7)
- PLEC (plectin)
- SNTB2 (syntrophin beta 2)
- VPS4A (vacuolar protein sorting 4 homolog A)
- VPS4B (vacuolar protein sorting 4 homolog B)
- WDR73 (WD repeat domain 73)

Further genes annotated to more specific terms (83):
TNP1, SYCP3, SUN1, AGFG1, REEP4, ETS1, BEND3, TPR, TM9SF1, DYRK3, TMEM43, SYNE1, USP36, CHMP3, AHCTF1, TARDBP, HABP4, SUV39H1, TMEM33, CHMP4A, PRM1, NUP205, NUP153, PRKCB, KAT5,
SIRT2, LEMD3, PADI4, NEMP1, LMNA, WRAP53, PRKCA, GPER1, NUP133, USPL1, CHMP1B, BROX, CHD5, TSSK6, LMNB1, LEMD2, SUN2, FXR1, NUP107, EMD, SPAST, DMPK, PYGO1, CCER1, DES,
NUP35, NUP98, LMNB2, ACTR6, TNP2, RRP8, WEE2, C15H9orf78, SIRT1, AKAP8L, PSME4, CDK1, PIWIL1, VRK1, EPC1, A0A1D5QK65, SMARCA5, RTN4, TOR1AIP1, A0A5F8A6J7, NDC1, H2BC1, DDX11, ZMPSTE24, SERBP1,
DCTN1, AGFG2, NUP93, PML, TOR1B, BRDT, ZPR1, ANKLE2

GO term: nucleus organization
A process that is carried out at the cellular level which results in the assembly, arrangement of constituent parts, or disassembly of the nucleus.
Identifier: GO:0006997
Synonyms: nuclear organisation; nuclear organization
Parent terms: is a organelle organization
Child terms with annotated genes: nuclear envelope organization (41); nuclear pore organization (12); nucleolus organization (9); spermatid nucleus differentiation (16); spermatid nucleus elongation (1); nuclear body organization (9); female pronucleus assembly (1); nuclear matrix organization (3); nuclear pore localization (5)
